abnormal primitive node morphology
Mus musculus (genes given as human orthologs), Harmonizome dataset MPO Gene-Phenotype Associations

any structural anomaly of the regional thickening of cells at the rostral tip of the vertebrate primitive streak through which gastrulating cells migrate anteriorly to form tissues in the future head and neck; this region organizes the formation of the three embryonic layers and establishes the longitudinal axis and the polarity of the embryo (Mammalian Phenotype Ontology, MP_0004066)

Link: http://www.informatics.jax.org/searches/Phat.cgi?id=MP:0004066
Set type: phenotype
Association: gene-phenotype associations from phenotyping studies of knockout mice
Measurement: association by various assays depending on phenotype

Genes (53):
- AMN (amnion associated transmembrane protein)
- APC (APC regulator of Wnt signaling pathway)
- ATMIN (ATM interactor)
- B9D1 (B9 domain containing 1)
- BICC1 (BicC family RNA binding protein 1)
- BMP4 (bone morphogenetic protein 4)
- C2CD3 (C2 domain containing 3 centriole elongation regulator)
- CCDC40 (coiled-coil domain 40 molecular ruler complex subunit)
- CIMAP3 (ciliary microtubule associated protein 3)
- DLL1 (delta like canonical Notch ligand 1)
- DNAH11 (dynein axonemal heavy chain 11)
- DYNC2LI1 (dynein cytoplasmic 2 light intermediate chain 1)
- EOMES (eomesodermin)
- FGF8 (fibroblast growth factor 8)
- FOXA2 (forkhead box A2)
- FOXH1 (forkhead box H1)
- FOXJ1 (forkhead box J1)
- HTT (huntingtin)
- IFT122 (intraflagellar transport 122)
- IFT172 (intraflagellar transport 172)
- IFT38 (intraflagellar transport 38)
- IFT54 (intraflagellar transport 54)
- IFT57 (intraflagellar transport 57)
- IFT88 (intraflagellar transport 88)
- INTU (inturned planar cell polarity protein)
- INVS (inversin)
- KIAA0586 (KIAA0586)
- KIF3A (kinesin family member 3A)
- KIF3B (kinesin family member 3B)
- LEFTY2 (left-right determination factor 2)
- LHX1 (LIM homeobox 1)
- MBD4 (methyl-CpG binding domain 4, DNA glycosylase)
- MIXL1 (Mix paired-like homeobox)
- MKS1 (MKS transition zone complex subunit 1)
- NODAL (nodal growth differentiation factor)
- NOTO (notochord homeobox)
- NSD1 (nuclear receptor binding SET domain protein 1)
- OTX2 (orthodenticle homeobox 2)
- PKD2 (polycystin 2, transient receptor potential cation channel)
- PLPP3 (phospholipid phosphatase 3)
- POFUT2 (protein O-fucosyltransferase 2)
- RFX3 (regulatory factor X3)
- RPS6KA6 (ribosomal protein S6 kinase A6)
- SALL4 (spalt like transcription factor 4)
- SMAD2 (SMAD family member 2)
- SUFU (SUFU negative regulator of hedgehog signaling)
- TBX6 (T-box transcription factor 6)
- TCTN1 (tectonic family member 1)
- TCTN2 (tectonic family member 2)
- TMEM67 (transmembrane protein 67)
- WDR35 (WD repeat domain 35)
- WNT3 (Wnt family member 3)
- ZIC3 (Zic family zinc finger 3)
